primary autosomal recessive microcephaly 30
Homo sapiens, Alliance of Genome Resources disease annotations

A primary autosomal recessive microcephaly that is characterized by small head circumference, poor overall growth, and global developmental delay with variably impaired intellectual development and that has material basis in homozygous or compound heterozygous mutation in the BUB1 gene on chromosome 2q13.

Identifier: DOID:0051041
Synonyms: MCPH30
Parent terms: is a autosomal recessive primary microcephaly
Evidence codes: IAGP association of genotype and phenotype

Associated genes (1):
- BUB1 (BUB1 mitotic checkpoint serine/threonine kinase): implicated, IAGP
